Organism: Homo sapiens
Source: MSigDB 2026.2.Hs, GO biological process

Members (7):
CLSTN3 GSTO1 GSTO2 SLC23A1 SLC23A2 SLC2A1 SLC2A3

Gene list: GOBP_L_ASCORBIC_ACID_METABOLIC_PROCESS
L-ascorbic acid metabolic process
Exact source: GO:0019852
